Organism: Homo sapiens
Source: DisGeNET, all sources
Class: Neoplastic Process

Score 0.1 to 0.3 (7):
- FGF9 (fibroblast growth factor 9)
- FOXM1 (forkhead box M1)
- HP (haptoglobin)
- KRAS (KRas proto-oncogene, GTPase)
- PTGS2 (prostaglandin-endoperoxide synthase 2)
- ROBO1 (roundabout guidance receptor 1)
- XPC (XPC complex subunit, DNA damage recognition and repair factor)

Disease: Malignant neoplasm of middle lobe, bronchus or lung
UMLS: C0153491
